Organism: Homo sapiens
Source: Alliance of Genome Resources disease annotations
Evidence codes: IAGP association of genotype and phenotype

Associated genes (1):
- KCNC2 (potassium voltage-gated channel subfamily C member 2): implicated, IAGP

Disease: developmental and epileptic encephalopathy 103
A developmental and epileptic encephalopathy characterized by onset of various types of seizures in the first year of life that has material basis in heterozygous mutation in the KCNC2 gene on chromosome 12q21.
Identifier: DOID:0070389
Synonyms: DEE103; early infantile epileptic encephalopathy 103; KCNC2-RELATED DISORDER
Parent terms: is a autosomal dominant disease; is a developmental and epileptic encephalopathy
